Organism: Rattus norvegicus
Source: NCI-Nature Pathway Interaction Database, Enrichment Map gene sets
Note: members projected from human orthologs

Genes (3):
Acvr1 Acvrl1 Fkbp1a

Pathway: ALK1 pathway
